# long-chain fatty-acyl-CoA metabolic process

Organism: Homo sapiens
Source: Harmonizome dataset GO Biological Process Annotations 2025
Set type: biological process
Association: gene-biological process associations from curated gene annotations
Measurement: association by literature curation

The chemical reactions and pathways involving long-chain fatty-acyl-CoAs, any derivative of coenzyme A in which the sulfhydryl group is in a thioester linkage with a long-chain fatty-acyl group. Long-chain fatty-acyl-CoAs have chain lengths of C13 or more. (Gene Ontology, GO_0035336)

Genes (24):
FAR2, ACSF3, THEM5, ACOT7, ELOVL2, ACSL5, TECR, ELOVL6, DGAT1, ACSL3, ACSL1, ACSL6, ELOVL7, ACSBG2, HACD1, DGAT2, ELOVL5, ACSBG1, HSD17B12, ELOVL3, ELOVL1, HACD2, ACSL4, FAR1

Link: http://amigo.geneontology.org/amigo/term/GO:0035336
